Organism: Rattus norvegicus
Source: Gene Ontology annotations
Aspect: biological process
Evidence codes: IBA biological aspect of ancestor; IEA electronic annotation; ISO sequence orthology; ISS sequence or structural similarity

Genes annotated directly (15):
- Fbxo43 (F-box protein 43): involved in, IEA; IBA
- Cenpe (centromere protein E): involved in, ISO
- Cdca2 (cell division cycle associated 2): involved in, IBA
- Cul9 (cullin 9): involved in, IBA; IEA; ISO
- Fbxw5 (F-box and WD repeat domain containing 5): involved in, IEA; ISO
- Ccdc8 (coiled-coil domain containing 8 subunit of 3M complex): involved in, ISS; IBA; ISO
- Obsl1 (obscurin like cytoskeletal adaptor 1): involved in, ISS; IEA; ISO
- L3mbtl1 (L3MBTL histone methyl-lysine binding protein 1): involved in, ISO
- Fbxo5 (F-box protein 5): involved in, IEA
- Rcc1 (regulator of chromosome condensation 1): involved in, IEA; ISO
- Bora (bora, aurora kinase A activator): involved in, ISS; IBA; IEA; ISO
- Cul7 (cullin 7): involved in, ISS; IBA; ISO
- Cav2 (caveolin 2): involved in, ISO
- Mki67 (marker of proliferation Ki-67): involved in, IBA; ISO
- Pdxp (pyridoxal phosphatase): involved in, ISS; ISO

Genes annotated directly: acts upstream of or within, ISO (4):
- Cdc42 (cell division cycle 42)
- Cdk11bl1 (cyclin-dependent kinase 11B like 1)
- Nfe2l1 (NFE2 like bZIP transcription factor 1)
- Cdk11b (cyclin-dependent kinase 11B)

Further genes annotated to more specific terms (89):
- Ska1 (spindle and kinetochore associated complex subunit 1)
- Gen1 (GEN1 structure-specific endonuclease)
- Btc (betacellulin)
- Anapc15 (anaphase promoting complex subunit 15)
- Ik (IK cytokine)
- Cdk5rap2 (CDK5 regulatory subunit associated protein 2)
- Anapc7 (anaphase promoting complex subunit 7)
- Phip (PHIP subunit of CUL4-Ring ligase complex)
- Apc (APC regulator of WNT signaling pathway)
- Atm (ATM serine/threonine kinase)
- Mad1l1 (mitotic arrest deficient 1 like 1)
- Zwint (ZW10 interacting kinetochore protein)
- Nsmce2 (NSE2 SUMO ligase component of SMC5/6 complex)
- Dync1li1 (dynein cytoplasmic 1 light intermediate chain 1)
- Sphk1 (sphingosine kinase 1)
- Rad21 (RAD21 cohesin complex component)
- Epgn (epithelial mitogen)
- Cdc20 (cell division cycle 20)
- Edn3 (endothelin 3)
- Anapc5 (anaphase-promoting complex subunit 5)
- Haspin (histone H3 associated protein kinase)
- Birc5 (baculoviral IAP repeat-containing 5)
- Lcmt1 (leucine carboxyl methyltransferase 1)
- Ereg (epiregulin)
- Mtbp (MDM2 binding protein)
- Pdgfb (platelet derived growth factor subunit B)
- Bub1b (BUB1 mitotic checkpoint serine/threonine kinase B)
- Tgfa (transforming growth factor alpha)
- Igf2 (insulin-like growth factor 2)
- Xrcc3 (X-ray repair cross complementing 3)
- Ska3 (spindle and kinetochore associated complex subunit 3)
- Drd2 (dopamine receptor D2)
- Fgfr2 (fibroblast growth factor receptor 2)
- Tex14 (testis expressed 14, intercellular bridge forming factor)
- Tom1l2 (target of myb1 like 2 membrane trafficking protein)
- Prpf4b (pre-mRNA processing factor 4B)
- Bmp7 (bone morphogenetic protein 7)
- Ttk (Ttk protein kinase)
- Drd3 (dopamine receptor D3)
- Cul3 (cullin 3)
- Tom1l1 (target of myb1 like 1 membrane trafficking protein)
- Fgfr3 (fibroblast growth factor receptor 3)
- Ins2 (insulin 2)
- Nup62 (nucleoporin 62)
- Insr (insulin receptor)
- Khdc3 (KH domain containing 3, subcortical maternal complex member)
- Nme6 (NME/NM23 nucleoside diphosphate kinase 6)
- Nusap1 (nucleolar and spindle associated protein 1)
- Prap1 (proline-rich acidic protein 1)
- Npb (neuropeptide B)
- Cd28 (Cd28 molecule)
- Bub1 (BUB1 mitotic checkpoint serine/threonine kinase)
- Fgf8 (fibroblast growth factor 8)
- Zwilch (zwilch kinetochore protein)
- Pdgfrb (platelet derived growth factor receptor beta)
- Dusp1 (dual specificity phosphatase 1)
- Igf1 (insulin-like growth factor 1)
- Mad2l1bp (MAD2L1 binding protein)
- Il1a (interleukin 1 alpha)
- Ndc80 (NDC80 kinetochore complex component)
- Knl1 (kinetochore scaffold 1)
- Trip13 (thyroid hormone receptor interactor 13)
- Tnf (tumor necrosis factor)
- Il1b (interleukin 1 beta)
- Hoxa13 (homeo box A13)
- Mad2l1 (mitotic arrest deficient 2 like 1)
- Klhl22 (kelch-like family member 22)
- Pebp1 (phosphatidylethanolamine binding protein 1)
- Zw10 (zw10 kinetochore protein)
- Met (MET proto-oncogene, receptor tyrosine kinase)
- Zfp207 (zinc finger protein 207)
- Bmp4 (bone morphogenetic protein 4)
- Lrp5 (LDL receptor related protein 5)
- Sh2b1 (SH2B adaptor protein 1)
- Usp44 (ubiquitin specific peptidase 44)
- Tpr (translocated promoter region, nuclear basket protein)
- Igf1r (insulin-like growth factor 1 receptor)
- Anapc11 (anaphase promoting complex subunit 11)
- Ccnb1 (cyclin B1)
- Plk1 (polo-like kinase 1)
- Ube2c (ubiquitin-conjugating enzyme E2C)
- Spdl1 (spindle apparatus coiled-coil protein 1)
- Edn1 (endothelin 1)
- Kntc1 (kinetochore associated 1)
- Egf (epidermal growth factor)
- Dmrt1 (doublesex and mab-3 related transcription factor 1)
- Rb1 (RB transcriptional corepressor 1)
- Chek1 (checkpoint kinase 1)
- Smpd3 (sphingomyelin phosphodiesterase 3)

GO term: regulation of mitotic nuclear division
Any process that modulates the frequency, rate or extent of mitosis.
Identifier: GO:0007088
Synonyms: regulation of mitosis
Parent terms: is a regulation of mitotic cell cycle; is a regulation of cell cycle process; is a regulation of nuclear division
Regulates: regulates mitotic nuclear division
Child terms with annotated genes: negative regulation of mitotic nuclear division (35); positive regulation of mitotic nuclear division (48); regulation of mitotic cell cycle spindle assembly checkpoint (19)
